GRIN3A (Homo sapiens): relations recorded in curated interaction databases

GRIN3A interacts with CEBPA (BioGRID) [PMID 17082780, 18239623]; DLG4 (HPRD) [PMID 7569905]; DYNLL1 (HPRD) [PMID 14760703]; GRIN1 (BioGRID/HPRD) [PMID 11588171, 12391275, 17997397]; GRIN2A (BioGRID/HPRD) [PMID 12391275, 17997397]; GRIN2B (BioGRID/HPRD) [PMID 11588171, 12391275, 17997397]; GRIN3B (BioGRID) [PMID 33961781]; PPP2CB (HPRD) [PMID 11588171]; PTPA (BioGRID) [PMID 15194871].
GRIN3A is in a complex with PPP2CA (CORUM) [PMID 11588171]; PPP2R1A (CORUM) [PMID 11588171]; PPP2R2A (CORUM) [PMID 11588171].